Term: vagina
Species: Mus musculus
Database: TISSUES (Jensen lab), knowledge channel; confidence from 1 to 5
Description: A canal in a female mammal that leads from the uterus to the external orifice of the genital canal.
Identifier: BTO:0000243
Parent terms: is a internal female genital organ
Aspect: BrendaTissueOBO

Genes annotated directly: confidence 4, UniProtKB-RC (7):
Katnbl1, Kmt5b, Prkx, Steep1, Susd2, Ubn1, Xpo7
